P3H3 (Homo sapiens): relations recorded in MSigDB transcription factor motif sets

P3H3 has its expression controlled by HIF1A; MYOD1; MYOG; REPIN1; UBP1.